Gene list: distal tip cell development variant WBPhenotype:0001656
Species: Caenorhabditis elegans
Database: WormEnrichr library Phenotypes WormBase 2018
Set type: genes associated with a phenotype

Genes (9):
- nhr-25 (Nuclear hormone receptor family member nhr-25)
- ceh-22 (Homeobox domain-containing protein;Homeobox protein ceh-22)
- wrm-1 (Armadillo repeat-containing protein wrm-1)
- lit-1 (Serine/threonine kinase NLK)
- pop-1 (Protein pop-1)
- cyd-1 (G1/S-specific cyclin-D)
- hlh-2 (Helix-loop-helix protein hlh-2)
- sys-1 (Beta-catenin homolog sys-1)
- cki-1 (Cyclin-dependent kinase inhibitor 1)
